Gene list: MP_ABNORMAL_AMINO_ACID_METABOLISM
Species: Mus musculus
Database: MSigDB 2026.2.Mm, Mammalian Phenotype Ontology
Description: any anomaly in the chemical reactions and pathways involving an amino acid, including metabolic, catabolic and biosynthetic processes
Exact source: MP:0013242

Members (16):
Dhtkd1 Acsl6 Adsl Ndufa1 Gpt2 Nprl2 Kynu Gcdh Slc25a45 Bckdk Letm1 Aldh7a1 Kmo Lactb Haao Mocos
